Set: GOBP_NEGATIVE_REGULATION_OF_NUCLEOBASE_CONTAINING_COMPOUND_METABOLIC_PROCESS
Species: Mus musculus
Database: MSigDB 2026.2.Mm, GO biological process
Description: negative regulation of nucleobase-containing compound metabolic process
Exact source: GO:0045934

Members (1619):
5730507C01Rik, A1cf, A430033K04Rik, Abl1, Acd, Ace2, Acin1, Actn3, Actr6, Actrt1, Acvr2b, Adarb2, Adipoq, Aebp1, Aebp2, Ago2, Ahr, Ahrr, Aicda, Ajuba, Akirin2, Akr1c6, Akt1, Aldob, Alx1,
Amdhd2, Amot, Amotl2, Ang, Ang2, Ang4, Ang5, Angel2, Ankle1, Ankrd1, Ankrd2, Ankrd33, Anxa4, Apbb1, Apbb2, Apbb3, Apobec1, Apobec3, App, Ar, Arid1a, Arid4a, Arid4b, Arid5a, Arid5b,
Ark2n, Arx, Asah1, Ascl1, Ascl2, Ascl3, Ascl4, Ascl5, Asxl2, Atf2, Atf3, Atf4, Atf5, Atf7, Atf7ip, Atg7, Atm, Atn1, Atoh8, Atp5if1, Atp8b1, Atr, Atxn1, Atxn1l, Aunip,
Aurkb, Axin1, Axin2, B230307C23Rik, Bach1, Bach2, Bag4, Bahd1, Bap1, Barx2, Basp1, Batf3, Baz2a, Bcl11a, Bcl3, Bcl6, Bcl6b, Bclaf1, Bcor, Bcorl1, Bend3, Bend5, Bend6, Bhlhe22, Bhlhe40,
Bhlhe41, Bin1, Birc5, Blm, Bmal1, Bmi1, Bmp2, Bmp4, Bmp6, Bmp7, Boll, Bptf, Brca1, Brd7, Brms1, Brms1l, Btaf1, Btg2, C1d, C1qbp, Cabin1, Calca, Calr, Capn3, Casp1,
Casp7, Casp8ap2, Cav1, Cbfa2t2, Cbfa2t3, Cbfb, Cbx1, Cbx2, Cbx3, Cbx4, Cbx5, Cbx6, Cbx7, Cbx8, Cby1, Cc2d1a, Cc2d1b, Ccar1, Ccar2, Ccdc85b, Ccnd1, Ccnd3, Ccne1, Cd36, Cd38,
Cdc73, Cdk2, Cdk5, Cdk5r1, Cdk6, Cdk9, Cdkl5, Cdkn1a, Cdkn1b, Cdkn1c, Cdkn2a, Cdt1, Cdx2, Cdx4, Cdyl, Cdyl2, Cebpa, Cebpb, Cebpd, Cebpg, Cela1, Celf4, Cenpf, Cfap161, Cgas,
Cggbp1, Chd3, Chd4, Chd5, Chd8, Chek1, Ciart, Cic, Ciita, Cipc, Cir1, Cirbp, Cited1, Cited2, Clock, Cmtm2a, Cnbp, Cnot1, Cnot2, Cnot7, Commd1, Commd6, Commd7, Cops2, Coq7,
Cpeb3, Creb1, Creb3l1, Crebbp, Crebrf, Crebzf, Crem, Cry1, Cry2, Cryab, Crym, Cryz, Csde1, Csf2, Csnk2a1, Csprs, Ctbp1, Ctbp2, Ctc1, Ctcf, Ctnnb1, Ctnnbip1, Ctnnd1, Ctr9, Cul3,
Cux1, Cux2, Cxxc5, Cyren, Cys1, Dab2, Dab2ip, Dach1, Dact1, Daxx, Dazl, Dcaf1, Dcp2, Ddit3, Ddit4, Ddx20, Ddx5, Ddx54, Deaf1, Dedd, Depdc1a, Dffa, Dffb, Dhrs7b, Dhx34,
Dhx36, Dhx9, Dicer1, Dkc1, Dkk1, Dkk3, Dlg1, Dll4, Dlx1, Dlx2, Dlx4, Dmap1, Dmbx1, Dmrt1, Dnaja3, Dnajb1, Dnajb4, Dnajb5, Dnajb6, Dnajc17, Dnajc2, Dnd1, Dnmt1, Dnmt3a, Dnmt3b,
Dnmt3l, Dr1, Drap1, Drd3, Dusp1, Dusp15, Dusp22, Dusp26, Dusp5, Dynll1, Dyrk1a, E2f1, E2f6, E2f7, E2f8, E4f1, Eapp, Edn1, Ednrb, Eed, Efna1, Egr1, Ehmt1, Ehmt2, Eid1,
Eid2, Eid2b, Eif4enif1, Elane, Elavl1, Elavl4, Elf2, Elf3, Elk3, Elk4, En1, Eng, Eno1, Enpp7, Entpd1, Eomes, Ep300, Epas1, Epc1, Epo, Ercc1, Ercc4, Ercc6, Ereg, Ern2,
Esr1, Esr2, Esrra, Esrrb, Esx1, Ets2, Etv3, Etv5, Etv6, Exosc10, Ezh1, Ezh2, Ezr, Fabp4, Fam220a, Fam76b, Fancb, Fasl, Fbh1, Fbll1, Fbln5, Fbp1, Fbxo5, Fcor, Ferd3l,
Fezf1, Fezf2, Fgf9, Fgfr1, Fgfr2, Fgfr3, Fhl2, Fignl1, Firrm, Fis1, Flcn, Flna, Flywch1, Fnip1, Fnip2, Foxa1, Foxa2, Foxc1, Foxc2, Foxd1, Foxd3, Foxe1, Foxf1, Foxf2, Foxg1,
Foxh1, Foxj1, Foxk1, Foxk2, Foxl2, Foxm1, Foxn3, Foxo1, Foxo3, Foxp1, Foxp2, Foxp3, Foxp4, Foxq1, Foxr1, Foxs1, Frk, Fst, Fus, Fxr1, Fzd1, Fzd6, Gabpa, Gadd45a, Gas6,
Gata1, Gata2, Gata3, Gata4, Gata5, Gata6, Gatad2a, Gatad2b, Gbp4, Gclc, Gdnf, Gfi1, Git1, Gja1, Gli2, Gli3, Glis1, Glis2, Glis3, Glrp1, Gm15446, Gm16367, Gm17655, Gm21411, Gm45837,
Gm4924, Gm6871, Gmnn, Gnl3l, Gon4l, Gps2, Grem1, Gsc, Gstp1, Gtf2ird1, Gtpbp4, Gzf1, H1f0, H1f1, H1f10, H1f2, H1f3, H1f4, H1f5, H1f6, H1f8, H1f9, Hamp, Hand1, Hand2,
Hba-x, Hbb-bh1, Hbb-y, Hbp1, Hcfc1, Hcfc2, Hcls1, Hcrt, Hdac1, Hdac10, Hdac2, Hdac3, Hdac4, Hdac5, Hdac7, Hdac9, Hdgf, Helb, Helt, Hes1, Hes2, Hes3, Hes5, Hes6, Hes7,
Hesx1, Hexim1, Hexim2, Hey1, Hey2, Heyl, Hhex, Hic1, Hif1a, Hif1an, Hinfp, Hipk1, Hipk2, Hipk3, Hivep1, Hjv, Hm629797, Hmbox1, Hmg20a, Hmga1, Hmga2, Hmgb1, Hmgb2, Hmgn2, Hmx1,
Hnf1a, Hnf1b, Hnf4a, Hnrnpa0, Hnrnpa1, Hnrnpa2b1, Hnrnpab, Hnrnpc, Hnrnpd, Hnrnpk, Hnrnpl, Hnrnpu, Hopx, Hoxa2, Hoxa7, Hoxb13, Hoxb3, Hoxb4, Hoxb8, Hoxc8, Hoxd8, Hoxd9, Hpca, Hr, Hsbp1,
Hsbp1l1, Hsf1, Hsf4, Hsf5, Hspa1a, Hspa8, Id1, Id2, Id3, Id4, Ier3, Ifi207, Ifi27, Ifng, Ift172, Igf1r, Igf2, Igf2bp1, Igf2bp2, Igf2bp3, Ighmbp2, Ikbke, Ikzf1, Ikzf4, Ikzf5,
Il1b, Il33, Il4, Ilf3, Impact, Ing1, Ing2, Ing4, Inpp5k, Inppl1, Ins2, Insm1, Insm2, Irak1, Irf1, Irf2, Irf2bp1, Irf2bp2, Irf2bpl, Irf8, Irx1, Irx2, Irx3, Irx4, Irx6,
Isl1, Isx, Jak2, Jarid2, Jazf1, Jdp2, Jun, Jund, Kank2, Kat14, Kat2a, Kat2b, Kat5, Kat6a, Kat6b, Kat8, Kcnip3, Kcnk2, Kctd1, Kctd15, Kdm1a, Kdm2a, Kdm2b, Kdm4a, Kdm5a,
Kdm5b, Kdm5c, Kdm8, Keap1, Khdrbs1, Klf10, Klf11, Klf12, Klf16, Klf17, Klf2, Klf3, Klf4, Klf5, Klf7, Klf8, Klhl15, Kmt5a, L1td1, L3mbtl1, L3mbtl2, L3mbtl3, L3mbtl4, Lancl2, Larp1,
Larp4b, Larp7, Lbh, Lcor, Ldb1, Ldb2, Lef1, Lefty1, Lep, Lhx1, Lhx9, Lig3, Limd1, Lims1, Lin37, Lmcd1, Lmo1, Lmo4, Loxl2, Loxl3, Lpin1, Lrpprc, Lrrfip1, Lyar, Macroh2a1,
Macroh2a2, Mad2l2, Mael, Maf, Maf1, Mafk, Magea1, Magea10, Magea4, Magea5, Magea6, Magea8, Mageb11, Mageb16, Mageb18, Mageb2, Mageb4, Mageb5b, Maged1, Magee1, Mageh1, Magel2, Map2k5, Map3k10, Mapk10,
Mapk15, Mapkapk2, Max, Maz, Mbd1, Mbd2, Mbd3, Mbd3l1, Mbip, Mbtd1, Mcph1, Mcrs1, Mdfi, Mdfic, Mdm2, Mdm4, Mecom, Mecp2, Med1, Med13, Med25, Mef2a, Mef2c, Meioc, Men1,
Mepce, Mesp1, Met, Mettl1, Mettl14, Mettl16, Mettl3, Mettl4, Mideas, Mier1, Mier2, Mier3, Mir1a-1, Mir1a-2, Mir466l, Mir7-1, Mitf, Mkx, Mlh1, Mlip, Mlx, Mlxipl, Mmp12, Mnt, Mnx1,
Morc1, Morc3, Mospd1, Mre11a, Msc, Msh2, Msh3, Msh6, Msx1, Msx2, Msx3, Mta1, Mta2, Mta3, Mtch2, Mtdh, Mterf3, Mtor, Muc1, Mup1, Mup11, Mup2, Mup3, Mup4, Mup5,
Mxd1, Mxd3, Mxd4, Mxi1, Myb, Mybbp1a, Myc, Myd88, Myef2, Myf6, Mynn, Myocd, Myog, Myoz1, Myoz2, Mypop, Myt1l, Mzf1, N4bp2l2, Nab1, Nab2, Nacc1, Nacc2, Naf1, Nanog,
Nat10, Nbas, Nbn, Nck1, Nck2, Ncoa2, Ncor1, Ncor2, Ndfip1, Ndn, Ndufa13, Nedd4, Nelfa, Nelfb, Nelfcd, Nelfe, Nepn, Neurog3, Nfatc1, Nfatc2, Nfatc3, Nfatc4, Nfe2l1, Nfe2l3, Nfib,
Nfic, Nfil3, Nfix, Nfkb1, Nfkbia, Nfkbie, Nfx1, Niban2, Nicol1, Nif3l1, Nipbl, Nkap, Nkrf, Nkx2-1, Nkx2-5, Nkx3-1, Nkx3-2, Nkx6-1, Nkx6-2, Nkx6-3, Nmnat1, Noc2l, Noct, Nodal, Nog,
Nono, Nop53, Nostrin, Notch1, Notch2, Notch3, Notch4, Npas1, Npat, Npm1, Nppc, Nr0b1, Nr0b2, Nr1d1, Nr1d2, Nr1h2, Nr1h3, Nr1h4, Nr1h5, Nr1i2, Nr1i3, Nr2c1, Nr2c2, Nr2e1, Nr2e3,
Nr2f1, Nr2f2, Nr2f6, Nr3c1, Nr4a2, Nr4a3, Nr6a1, Nrarp, Nrde2, Nrg1, Nrip1, Nrip2, Nsd1, Nsd2, Nsd3, Nsmce3, Nsun2, Nudt16, Nudt16l1, Nupr1, Nupr2, Ogg1, Ogt, Olig2, Olig3,
Olr1, Oog1, Oog2, Oog3, Oog4, Osr1, Osr2, Otp, Otub1, Otud7b, Ovol1, Ovol2, Ovol3, Pa2g4, Pabpc1, Paf1, Paip1, Parn, Parp1, Parp10, Parp14, Parp3, Parp9, Parpbp, Pasd1,
Patz1, Pawr, Pax2, Pax3, Pax4, Pax5, Pax6, Pax9, Pbxip1, Pcbp3, Pcbp4, Pcgf1, Pcgf2, Pcgf6, Pcna, Pdcd4, Pdgfb, Pds5a, Pdx1, Peg3, Per1, Per2, Per3, Pex14, Pfdn5,
Pfkfb1, Pgk1, Phax, Phb1, Phb2, Phc1, Phc2, Phc3, Phf12, Phf14, Phf19, Phf21a, Phf24, Phf6, Pias1, Pias2, Pias3, Pias4, Pid1, Pif1, Pinx1, Pitx1, Pitx2, Pkia, Pkig,
Pkp1, Pkp3, Pla2g10, Platr25, Plcb1, Plk1, Plk3, Plxnb2, Pml, Pole3, Polq, Pot1a, Pot1b, Pou1f1, Pou2f1, Pou3f1, Pou3f3, Pou4f1, Pou4f2, Pou5f1, Pou6f1, Ppara, Ppard, Pparg, Ppargc1a,
Pphln1, Ppid, Ppm1f, Ppp1ca, Ppp1r10, Ppp1r13l, Ppp1r15a, Ppp2ca, Pramel1, Pramel11, Pramel12, Pramel13, Pramel14, Pramel15, Pramel16, Pramel17, Pramel18, Pramel19, Pramel20, Pramel21, Pramel22, Pramel23, Pramel24, Pramel25, Pramel26,
Pramel27, Pramel28, Pramel29, Pramel30, Pramel31, Pramel32, Pramel33, Pramel34, Pramel35, Pramel38, Pramel40, Pramel41, Pramel42, Pramel43, Pramel44, Pramel45, Pramel46, Pramel47, Pramel48, Pramel5, Pramel51, Pramel53, Pramel6, Pramel7, Prdm1,
Prdm11, Prdm12, Prdm13, Prdm14, Prdm16, Prdm2, Prdm5, Prdm6, Prdm8, Prdx5, Prickle1, Prkaca, Prkn, Prmt1, Prmt2, Prmt5, Prmt6, Prnp, Prop1, Prox1, Prrc2a, Prrc2b, Prrx1, Psen1, Psen2,
Psmc5, Psmd10, Pspc1, Ptbp1, Ptbp3, Ptch1, Ptgs2os, Pthlh, Ptpn2, Ptprc, Ptprk, Pura, Purb, Pwp1, Qars1, Qki, Rad17, Rad18, Rad50, Radx, Raly, Ranbp2, Rara, Rarb, Rarg,
Rasd1, Rb1, Rbbp4, Rbbp7, Rbbp8, Rbfox2, Rbl1, Rbm10, Rbm15, Rbm20, Rbm24, Rbm38, Rbm42, Rbm46, Rbm47, Rbmxl1, Rbpj, Rcor1, Rcor2, Rcor3, Rd3, Recql5, Rela, Relb, Rere,
Rest, Rfc1, Rfx3, Rfx5, Rgn, Rhox5, Rif1, Ring1, Riox1, Riox2, Ripply1, Ripply2, Ripply3, Rlim, Rnf168, Rnf169, Rnf2, Rnf8, Rnh1, Rnps1, Rorb, Rorc, Rpl10, Rpl11, Rpl23,
Rps14, Rps3, Rps6ka5, Rreb1, Rrp8, Rsf1, Rsl1, Rtel1, Rtf1, Runx1, Runx1t1, Runx2, Runx3, Ruvbl2, Rxra, Rybp, S100a1, Sall1, Sall2, Sall4, Samd1, Samd11, Samd7, Sap130, Sap18,
Sap25, Sap30, Sap30l, Sarnp, Sars1, Satb1, Satb2, Sbno2, Scaf4, Scaf8, Scai, Scgb1a1, Scmh1, Scml2, Scml4, Scrt1, Scrt2, Scx, Sdcbp, Sdr16c5, Secisbp2, Sema4d, Senp3, Set, Setd5,
Setdb1, Setdb2, Setmar, Sfmbt1, Sfmbt2, Sfpq, Sfrp1, Sfrp2, Sfrp4, Sfswap, Sgf29, Sgms1os1, Shc1, Shh, Shld1, Shld2, Shld3, Shox2, Sik1, Sik2, Sim2, Sin3a, Sin3b, Sinhcaf, Sirt1,
Sirt2, Sirt4, Sirt6, Sirt7, Six1, Six3, Six4, Six5, Ski, Skil, Skor1, Skor2, Sla2, Slc11a1, Slc4a1, Slfn1, Slfn2, Slirp, Slx4, Smad2, Smad3, Smad4, Smad5, Smad7, Smarca2,
Smarca4, Smarca5, Smarcc2, Smarce1, Smchd1, Smg6, Smo, Smtnl1, Smyd1, Smyd2, Smyd3, Snai1, Snai2, Snai3, Snw1, Snx6, Sorbs3, Sox1, Sox10, Sox11, Sox12, Sox13, Sox14, Sox15, Sox18,
Sox2, Sox21, Sox3, Sox30, Sox4, Sox5, Sox6, Sox7, Sox8, Sox9, Sp100, Sp2, Sp3, Sp5, Spdef, Spen, Spi1, Spindoc, Spop, Sqstm1, Src, Srebf1, Srebf2, Srf, Srsf1,
Srsf10, Srsf4, Srsf6, Srsf7, Srsf9, Sry, St18, Stat1, Stat3, Stat6, Stn1, Strap, Strn3, Sub1, Suds3, Sufu, Sumo1, Supt4a, Supt4b, Supt5, Suv39h1, Suv39h2, Suz12, Syncrip, T,
Tada3, Taf15, Taf3, Taf7, Taf9b, Tagln3, Tal1, Tardbp, Tbl1x, Tbl1xr1, Tbr1, Tbx1, Tbx15, Tbx18, Tbx2, Tbx20, Tbx21, Tbx22, Tbx3, Tbx6, Tceal7, Tcerg1, Tcf21, Tcf23, Tcf3,
Tcf4, Tcf7, Tcf7l1, Tcf7l2, Tcfl5, Tcp10a, Tcp10b, Tcp10c, Tdg, Ten1, Tenm2, Tent2, Tent4a, Tent4b, Tent5a, Tent5b, Tent5c, Tent5d, Terf1, Terf2, Terf2ip, Tet1, Tfap2a, Tfap2b, Tfap2c,
Tfap4, Tfcp2l1, Tfdp1, Tfdp2, Tfec, Tgfb1, Tgfbr1, Tgif1, Tgif2, Thap1, Thap11, Thap7, Thra, Thrap3, Thrb, Tigar, Timeless, Tinf2, Tipin, Tirap, Tle1, Tle2, Tle3, Tle4, Tle5,
Tle6, Tle7, Tmbim6, Tmprss6, Tnf, Tnfrsf4, Tnfsf11, Tnfsf4, Tnks, Tnks2, Tnp1, Tob1, Tob2, Tpr, Tra2b, Traf2, Traf3ip1, Traf3ip2, Traf5, Traf6, Traf7, Trdmt1, Trerf1, Trib1, Trib3,
Trim11, Trim24, Trim27, Trim28, Trim29, Trim37, Trim6, Trim63, Trim66, Trp53, Trp53bp1, Trp63, Trps1, Trpv1, Trpv4, Tsc22d3, Tsc22d4, Tsg101, Tshz3, Tspo, Tspyl2, Twist1, Twist2, Txn1, Txnip,
U2af2, Uba3, Ube2i, Ubqln4, Uhrf1, Uimc1, Upf3a, Uri1, Usp2, Usp3, Uxt, Vax1, Vax2, Vdr, Vegfa, Vgll4, Vhl, Vip, Vsx2, Wapl, Wdr4, Wdr5, Wdr82, Wdtc1, Wfs1,
Wnt10b, Wnt4, Wnt5a, Wt1, Wtip, Wwc1, Wwc2, Wwp1, Wwp2, Wwtr1, Xbp1, Xcl1, Xpo1, Xrcc5, Xrcc6, Yaf2, Yap1, Ybx1, Ybx2, Ybx3, Yeats2, Ylpm1, Ywhab, Ywhaq, Ywhaz,
Yy1, Zar1, Zbed6, Zbtb1, Zbtb10, Zbtb12, Zbtb14, Zbtb16, Zbtb18, Zbtb2, Zbtb20, Zbtb21, Zbtb24, Zbtb25, Zbtb32, Zbtb33, Zbtb34, Zbtb38, Zbtb4, Zbtb42, Zbtb45, Zbtb46, Zbtb49, Zbtb5, Zbtb6,
Zbtb7a, Zbtb7b, Zbtb8a, Zc3h12a, Zc3h14, Zc3h4, Zc3h6, Zc3h8, Zcchc17, Zeb1, Zeb2, Zfhx3, Zfp1005, Zfp1006, Zfp1007, Zfp111, Zfp112, Zfp12, Zfp128, Zfp13, Zfp131, Zfp148, Zfp174, Zfp182, Zfp189,
Zfp202, Zfp217, Zfp219, Zfp239, Zfp24, Zfp263, Zfp273, Zfp281, Zfp296, Zfp3, Zfp318, Zfp329, Zfp35, Zfp354a, Zfp354b, Zfp354c, Zfp36, Zfp366, Zfp382, Zfp386, Zfp397, Zfp418, Zfp423, Zfp438, Zfp451,
Zfp457, Zfp458, Zfp469, Zfp473, Zfp488, Zfp503, Zfp512b, Zfp523, Zfp536, Zfp541, Zfp551, Zfp558, Zfp568, Zfp57, Zfp595, Zfp605, Zfp608, Zfp639, Zfp652, Zfp653, Zfp668, Zfp683, Zfp688, Zfp692, Zfp703,
Zfp706, Zfp708, Zfp729a, Zfp738, Zfp746, Zfp748, Zfp750, Zfp759, Zfp777, Zfp800, Zfp809, Zfp819, Zfp827, Zfp9, Zfp90, Zfp92, Zfp932, Zfp948, Zfp955a, Zfp955b, Zfp975, Zfp978, Zfp982, Zfp993, Zfpm1,
Zfpm2, Zfta, Zglp1, Zgpat, Zhx1, Zhx2, Zhx3, Zic2, Zkscan17, Zkscan3, Zmym2, Zmym5, Zmynd11, Zmynd15, Zmynd8, Znhit1, Zp3, Zscan10, Zscan4c
